Abnormal Myocardial Trabeculae Morphology MP:0002189
Mus musculus, Enrichr library MGI Mammalian Phenotype Level 4 2024

Set type: genes associated with a phenotype
Resource: http://www.informatics.jax.org/

Genes (53):
Adgrg6 Adm Baz1b Casp8 Cflar Chd4 Ctcf Dnah11 Erbb2 Erbb3 Fes Fhod3 Foxo1 Grk2 Hand1 Hdac2 Hhex Hic2 Hif1a Jarid2 Map2k5 Map3k7 Med1 Mest Naca
Nfat5 Notch2 Nprl3 Pdpn Pparg Pkd1 Ptprb Ptprj Rap1gds1 Rb1cc1 Rbpms Rxra Ryr2 Setd5 Sh3pxd2b Shc1 Slc39a8 Slit3 Smarcd3 Sos1 Tab1 Tead1 Tmod1 Ttn Ube4b
Vegfa Wnk1 Ywhae
